contractures, pterygia, and spondylocarpotarsal fusion syndrome 1A
Rattus norvegicus, Alliance of Genome Resources disease annotations

A contractures, pterygia, and spondylocarpotarsal fusion syndrome that is characterized by contractures of proximal and distal joints, pterygia involving the neck, axillae, elbows, and/or knees, as well as variable vertebral, carpal, and tarsal fusions and short stature and that has material_basis_in heterozygous mutation in the MYH3 gene on chromosome 17p13.

Identifier: DOID:0081321
Synonyms: autosomal dominant multiple pterygium syndrome; contractures, pterygia, and variable skeletal fusions syndrome 1A; CPSFS1A; CPSKF1A
Parent terms: is a autosomal dominant disease; is a contractures, pterygia, and spondylocarpotarsal fusion syndrome
Evidence codes: IEA electronic annotation

Associated genes (1):
- Myh3 (myosin heavy chain 3): implicated via orthology, IEA based on MYH3 (Hsa)
